Disease: pseudohermaphroditism
Species: Rattus norvegicus
Database: Alliance of Genome Resources disease annotations
Identifier: DOID:3765
Synonyms: indeterminate sex and pseudohermaphroditism
Parent terms: is a disorder of sexual development
Child terms with annotated genes: persistent Mullerian duct syndrome (2); 17-beta hydroxysteroid dehydrogenase 3 deficiency (2); Leydig cell hypoplasia (1)
Evidence codes: IEA electronic annotation

Associated genes (3):
- Hsd17b12 (hydroxysteroid (17-beta) dehydrogenase 12): implicated via orthology, IEA based on IFA38 (Sce)
- Hsd17b3 (hydroxysteroid (17-beta) dehydrogenase 3): implicated via orthology, IEA based on IFA38 (Sce)
- Hsdl1 (hydroxysteroid dehydrogenase like 1): implicated via orthology, IEA based on IFA38 (Sce)

Further genes annotated to more specific terms (4):
- Amh (anti-Mullerian hormone)
- Amhr2 (anti-Mullerian hormone receptor type 2)
- Lhcgr (luteinizing hormone/choriogonadotropin receptor)
- Hsd17b4 (hydroxysteroid (17-beta) dehydrogenase 4)
